BL5519 (PCNT)
Homo sapiens, Harmonizome dataset NURSA Protein Complexes

Set type: protein complex
Association: protein-protein complex associations by identification of protein in complex recovered using IP-MS
Measurement: protein complex by immuno-precipitation followed by mass spectrometry

Genes (131):
- DSP (desmoplakin)
- NANS (N-acetylneuraminate synthase)
- UPF3A (UPF3A regulator of nonsense mediated mRNA decay)
- EEF1G (eukaryotic translation elongation factor 1 gamma)
- LYZ (lysozyme)
- IBTK (inhibitor of Bruton tyrosine kinase)
- DCD (dermcidin)
- B3GLCT (beta 3-glucosyltransferase)
- NOLC1 (nucleolar and coiled-body phosphoprotein 1)
- PCNT (pericentrin)
- SF3B3 (splicing factor 3b subunit 3)
- RPL18 (ribosomal protein L18)
- RPL3 (ribosomal protein L3)
- H2AC7 (H2A clustered histone 7)
- HNRNPA3 (heterogeneous nuclear ribonucleoprotein A3)
- MYH3 (myosin heavy chain 3)
- MLX (MAX dimerization protein MLX)
- PABPC4 (poly(A) binding protein cytoplasmic 4)
- HSPA6 (heat shock protein family A (Hsp70) member 6)
- BLMH (bleomycin hydrolase)
- LOC100130283 (uncharacterized LOC100130283)
- TGM3 (transglutaminase 3)
- PRKDC (protein kinase, DNA-activated, catalytic subunit)
- RPS3A (ribosomal protein S3A)
- FHL2 (four and a half LIM domains 2)
- HNRNPA1 (heterogeneous nuclear ribonucleoprotein A1)
- HNRNPU (heterogeneous nuclear ribonucleoprotein U)
- RPL8 (ribosomal protein L8)
- RPLP0 (ribosomal protein lateral stalk subunit P0)
- DDB1 (damage specific DNA binding protein 1)
- RIF1 (replication timing regulatory factor 1)
- CSTA (cystatin A)
- RPL27 (ribosomal protein L27)
- RPL11 (ribosomal protein L11)
- PFKP (phosphofructokinase, platelet)
- TUBB6 (tubulin beta 6 class V)
- NUMA1 (nuclear mitotic apparatus protein 1)
- RPLP2 (ribosomal protein lateral stalk subunit P2)
- TFG (trafficking from ER to golgi regulator)
- HSPA1B (heat shock protein family A (Hsp70) member 1B)
- TOP2A (DNA topoisomerase II alpha)
- HSPA5 (heat shock protein family A (Hsp70) member 5)
- NPM1 (nucleophosmin 1)
- CRBN (cereblon)
- ACTB (actin beta)
- IGFBP3 (insulin like growth factor binding protein 3)
- PIP (prolactin induced protein)
- H2AC18 (H2A clustered histone 18)
- HK2 (hexokinase 2)
- MAP6 (microtubule associated protein 6)
- TUBB (tubulin beta class I)
- S100A9 (S100 calcium binding protein A9)
- PCBP2 (poly(rC) binding protein 2)
- DDX50 (DExD-box helicase 50)
- RPS27A (ribosomal protein S27a)
- CUL4A (cullin 4A)
- VIM (vimentin)
- HSPA8 (heat shock protein family A (Hsp70) member 8)
- HSPA9 (heat shock protein family A (Hsp70) member 9)
- HSP90AA1 (heat shock protein 90 alpha family class A member 1)
- PKM (pyruvate kinase M1/2)
- KPNB1 (karyopherin subunit beta 1)
- NUDT5 (nudix hydrolase 5)
- CA14 (carbonic anhydrase 14)
- ARG1 (arginase 1)
- TOP1 (DNA topoisomerase I)
- NIBAN2 (niban apoptosis regulator 2)
- CFL2 (cofilin 2)
- C4B (complement C4B (Chido/Rodgers blood group))
- SMARCC2 (SWI/SNF related BAF chromatin remodeling complex subunit C2)
- TARDBP (TAR DNA binding protein)
- TBL3 (transducin beta like 3)
- TOP2B (DNA topoisomerase II beta)
- TPM4 (tropomyosin 4)
- NAT10 (N-acetyltransferase 10)
- EIF4A3 (eukaryotic translation initiation factor 4A3)
- RFC1 (replication factor C subunit 1)
- CDC5L (cell division cycle 5 like)
- DSG1 (desmoglein 1)
- NAF1 (nuclear assembly factor 1 ribonucleoprotein)
- ACTG1 (actin gamma 1)
- ME2 (malic enzyme 2)
- ACTG2 (actin gamma 2, smooth muscle)
- CDSN (corneodesmosin)
- RPL19 (ribosomal protein L19)
- ELOB (elongin B)
- EPRS1 (glutamyl-prolyl-tRNA synthetase 1)
- ZFHX3 (zinc finger homeobox 3)
- ACTC1 (actin alpha cardiac muscle 1)
- HNRNPA2B1 (heterogeneous nuclear ribonucleoprotein A2/B1)
- SERPINB12 (serpin family B member 12)
- HRNR (hornerin)
- HSP90AB1 (heat shock protein 90 alpha family class B member 1)
- CAPZB (capping actin protein of muscle Z-line subunit beta)
- TUBA3E (tubulin alpha 3e)
- SRP14 (signal recognition particle 14)
- H2BC10 (H2B clustered histone 10)
- PLIN3 (perilipin 3)
- DDX21 (DExD-box helicase 21)
- GAPDH (glyceraldehyde-3-phosphate dehydrogenase)
- IPO5 (importin 5)
- IQGAP1 (IQ motif containing GTPase activating protein 1)
- PFKL (phosphofructokinase, liver type)
- RFC3 (replication factor C subunit 3)
- PPP1CC (protein phosphatase 1 catalytic subunit gamma)
- DCTN1 (dynactin subunit 1)
- H4C1 (H4 clustered histone 1)
- ENO1 (enolase 1)
- RPL10A (ribosomal protein L10a)
- MYH9 (myosin heavy chain 9)
- PABPC1L (poly(A) binding protein cytoplasmic 1 like)
- DHX9 (DExH-box helicase 9)
- RPL6 (ribosomal protein L6)
- RPLP1 (ribosomal protein lateral stalk subunit P1)
- TUBB4B (tubulin beta 4B class IVb)
- PSMD2 (proteasome 26S subunit ubiquitin receptor, non-ATPase 2)
- FLG2 (filaggrin 2)
- JUP (junction plakoglobin)
- HSPA2 (heat shock protein family A (Hsp70) member 2)
- PCNA (proliferating cell nuclear antigen)
- SOD1 (superoxide dismutase 1)
- TRIP11 (thyroid hormone receptor interactor 11)
- FBL (fibrillarin rRNA 2'-O-methyltransferase)
- RPS8 (ribosomal protein S8)
- H2AZ2 (H2A.Z variant histone 2)
- PFKM (phosphofructokinase, muscle)
- HSPA1L (heat shock protein family A (Hsp70) member 1 like)
- ZNF507 (zinc finger protein 507)
- HSP90B1 (heat shock protein 90 beta family member 1)
- USP24 (ubiquitin specific peptidase 24)
- NUCLEOLIN (nucleolin multifunctional protein)
